Gene list: Spirochetes disease
Species: Homo sapiens
Database: Enrichr library Rare Diseases GeneRIF ARCHS4 Predictions
Set type: genes associated with a disease
Resource: https://www.ncbi.nlm.nih.gov/gene/about-generif

Genes (200):
CTSZ, LCP2, ELF4, UNC93B1, HK3, SQOR, CD274, TNFRSF14, EFHD2, NCF1, VASP, CCRL2, MYD88, VAV1, CEBPB, LAPTM5, IFI30, SOCS3, RASSF5, CXCL16, ARHGAP45, IRF1, NFKB1, FCGRT, HCLS1,
TNFAIP2, RPS6KA1, SPI1, CHST15, CLEC4E, SMAP2, CD14, CYTH4, RIN3, CTSH, TMEM127, EMILIN2, MAPKAPK2, APOBR, GNAI2, CFP, IL17RA, CYTH1, RNF19B, PLCB2, GPR84, ARAP1, SLC2A6, PARP12, GBP2,
PLEKHO2, ITGAX, HCK, ITGAM, MAN2B1, NCF1C, DHX58, AMPD3, PPP1R18, CYBA, PLEKHO1, TFEB, LRP10, ACSL1, NPL, ELL, LILRB3, ADORA2A, SECTM1, OSCAR, OGFR, CSF1R, LITAF, SUSD6, VSIR,
PFKFB3, GPR132, THEMIS2, TBXAS1, RHOG, NFKBIE, HLA-A, TOM1, HLA-E, ADGRE5, SBNO2, TICAM1, PTAFR, TAP1, MGAT1, GRAMD1A, LGALS9, HLA-B, PIK3R5, IRF9, EHD1, TLR2, AOAH, ARRB2, IRF7,
NFAM1, AP5B1, ADAM8, MYO1F, NOD2, CSF2RB, CD40, SLC15A3, LCP1, IFNGR2, LILRA6, NCF2, TCIRG1, TRAF1, LYN, TLR4, HLA-DRB1, SOD2, C3AR1, TYMP, CD300LB, PTPN6, LILRB4, MSC, C5AR1,
LRRC25, RELB, PIM3, CCR1, MMP19, SLAMF7, IL6R, PPM1M, ALOX5, EHBP1L1, SH3BP1, LILRB1, STAT6, FGR, BCL3, IRF5, CD4, GRN, C1QC, STK40, GPSM3, TRIM25, TYROBP, ICAM1, SIGLEC1,
STXBP2, MOB3C, WIPF1, MX2, CTSS, TNFRSF1B, TGFB1, IL10RA, PILRA, MYO9B, LILRB2, PRKCD, IRAK2, TLR8, STX11, FMNL1, WAS, TNIP1, SIRPA, MVP, SLC43A2, ZC3H12A, ADA2, HELZ2, SIGLEC9,
CD86, ABTB1, PSAP, AQP9, LSP1, CD53, MYO1G, CYBB, NCF1B, FCER1G, ADGRE2, CD68, MPEG1, NFKB2, PARP10, PLAUR, CASP5, NINJ1, PIK3AP1, ARHGAP27, NCF4, NADK, CCR5, GMIP, ARHGAP30
